Set: TG(20:1(11Z)/20:1(11Z)/22:4(7Z,10Z,13Z,16Z))
Species: Homo sapiens
Database: Harmonizome dataset HMDB Metabolites of Enzymes
Link: http://www.hmdb.ca/metabolites/HMDB50519
Set type: metabolite
Association: protein-metabolite associations by manual literature curation
Measurement: association by literature curation

Genes (34):
DGAT2 CPT1A CES1 LIPF LIPA APOE PNPLA3 CETP SLC27A1 LPL LIPE CD36 APOC3 CEL LIPG PNLIP PNPLA4 MOGAT1 PLB1 CPT2 PNLIPRP2 LIPC CPT1B APOB MGLL
P4HB APOA1 MOGAT2 APOA5 APOA4 MOGAT3 PNLIPRP1 MTTP DGAT1
